Transcription factor: ZNF232 (zinc finger protein 232)
Species: Homo sapiens
Database: ChEA3 tissue library, prostate
Content: genes co-expressed with the factor in samples of this tissue

Co-expressed genes (300):
C1QBP, RUVBL1, MTCH2, HNRNPF, YWHAE, TOMM22, COPS3, PIGW, NEIL2, RPL22L1, ZNF511, GSC, CSAG1, MAGEA3, JPT1, EIF4A1, MAGEA6, COA4, DLAT, SLC25A11, AFG3L2, AIMP2, TCP1, GSR, MLX,
MRPL17, SHMT1, PRPS1, SMKR1, MAGEA2, MRPL58, MAGEA12, DLD, TMX2, KARS1, ZNF287, ETV2, TRUB1, UQCRFS1, NUP88, MAGEF1, EID1, ALDH18A1, MIS12, SLC25A15, CYREN, ECHS1, WRAP53, PIERCE1, DDX28,
SFXN1, STXBP5L, AHSA1, MRM3, PODXL2, NDUFB10, CCT6A, RMI1, MRPL51, WNT10B, FRAT2, PEX12, RPA1, ATP5F1B, TSR1, MPP2, TMEM97, ALOX15, LYSMD2, GPAM, CBX3, CACYBP, MRPL18, POLR1E, HSPA14,
MESP2, SEPHS1, NDUFB4, AIFM1, TMEM106C, DCUN1D5, MRPL37, PUS3, MRPL45, ETFA, GTF2E1, YIF1B, GTPBP4, CCT2, NT5C3B, ATP5F1C, SMG8, SLC25A10, C11orf98, MRPL57, PSMA4, SSBP1, NDUFAB1, MRPL16, OXLD1,
CBX8, MRPL40, ZNF239, H2AZ1, GTF3A, NOP2, PCCB, ARHGAP19, DLL3, CSAG4, AP1S1, HMBS, TAF5, EMC6, ALDH1B1, RPL27, TTLL12, PIR, MDH2, COX10, MPDU1, YARS2, RP5-1028K7.3, MARS2, STIP1,
RFC3, MRPS27, DUSP9, UQCC4, IMP3, GLE1, UTP18, ARHGEF26, CSAG3, PNPO, PSMC2, VDAC1, GHITM, ALKBH2, HSPD1, MAK16, MRPL15, GAMT, MRPL49, TSFM, SMIM45, PDCD5, POP4, CNOT7, ENOPH1,
MAGEA2B, GRPEL1, FKBP4, DHFR, IL17D, POLD2, COX5A, YWHAG, PELO, UQCRC2, RCC1L, PET117, FIGNL1, PRKACB, STK32C, FARSA, PDHX, RNF113A, F12, LHX2, PPAT, EPOP, CBX2, POLE3, HPR,
PFKM, TLE6, TP53, ELL3, XPOT, POLDIP2, POLRMTP1, MCAT, CDK1, DDT, RGS9BP, SCML2, RPL19, CCT3, GCSHP5, MRPL50, EIF3M, PDXP, BLMH, TIMM23, MRPL12, GTF2H2, HNRNPL, MIEF1, HSD17B10,
MRPS12, COQ9, AIF1L, MRPS35, RNF6, NDUFS3, MRM2, TIMMDC1, PYCR1, PNMA6A, NSMCE3, PTGES3, EID2, CCNB1, NOLC1, SAP18, NIPSNAP1, FAM174C, PDCD2L, LSM4, PTPMT1, GGCT, CCNE1, NUDT19, PRELID3B,
TIPIN, POMP, PDSS1, RMDN3, ALKBH5, UMPS, MBLAC2, GOT1, C9orf43, CLPB, PEX5, MTFR1, RPL26L1, NCBP2AS2, RPL23, SHBG, TXNL4A, TLCD1, SDHAF1, NOL11, MCTS1, MRPL3, DCTPP1, FECH, GTF2A1,
SLC39A8, PPIA, MRPL47, TAF9, RCC1, FAM81A, GINS1, ATP5MF-PTCD1, GDI2, TPI1, HNRNPK, RP11-564D11.3, HLTF, LMNB1, NDUFAF8, C1DP1, SNRPD3, TIMM10, FAM86JP, TUBG1, LYPD8, ME1, MRPS18B, PTGES3L-AARSD1, ANTKMT,
PSMC4, VPS25, EIF3K, TAFA4, PRDX3, PBK, SDHD, RPP25L, PRDM12, VBP1, NDUFV2, ATIC, ODAD3, GTF2H2B, RDM1, FBXO28, ELAVL1, CCT8, ISOC2, CCDC117, PAICS, CS, ENTR1, DBR1, MRPS16
